uveoparotid fever
Danio rerio, Alliance of Genome Resources disease annotations

A sarcoidosis that is characterized by unilateral facial nerve palsy, parotid gland enlargement, anterior uveitis, and low grade fever, and develops_from a type IV hypersensitivity reaction with noncaseating granulomatous infiltration of especially the parotid glands which compresses the facial nerve.

Identifier: DOID:13404
Synonyms: Heerfordt's syndrome; Heerfordt syndrome; uveoparotid fevers; uveoparotitis
Parent terms: is a sarcoidosis
Evidence codes: IEA electronic annotation

Associated genes (5):
- mhc2d8.45b1 (major histocompatibility complex class II d8.45b1): implicated via orthology, IEA based on HLA-DRB1 (Hsa)
- mhc2dab (major histocompatibility complex class II DAB gene): implicated via orthology, IEA based on HLA-DRB1 (Hsa)
- mhc2dbb (major histocompatibility complex class II DBB gene): implicated via orthology, IEA based on HLA-DRB1 (Hsa)
- mhc2dcb (major histocompatibility complex class II DCB gene): implicated via orthology, IEA based on HLA-DRB1 (Hsa)
- mhc2dgb (major histocompatibility complex class II DGB gene): implicated via orthology, IEA based on HLA-DRB1 (Hsa)
